# 2-hydroxyglutaric aciduria

Organism: Xenopus laevis
Source: Alliance of Genome Resources disease annotations
Evidence codes: IEA electronic annotation

An amino acid metabolic disorder that is an autosomal recessive neurometabolic disorder characterized by the significant elevation of urinary levels of hydroxyglutaric acid causing progressive brain damage.

Associated genes (3):
- slc25a1.S (solute carrier family 25 member 1 S homeolog): implicated via orthology, IEA based on SLC25A1 (Hsa)
- slc25a1.L (solute carrier family 25 member 1 L homeolog): implicated via orthology, IEA based on SLC25A1 (Hsa)
- l2hgdh.L (L-2-hydroxyglutarate dehydrogenase L homeolog): implicated via orthology, IEA based on L2HGDH (Hsa)

Further genes annotated to more specific terms (3):
d2hgdh.S, idh2.L, idh2.S

Identifier: DOID:0050573
Synonyms: 2-Hga; 2-hydroxyglutaricaciduria
Parent terms: is a Metabolic Brain Diseases, Inborn; is a amino acid metabolic disorder
Child terms with annotated genes: L-2-hydroxyglutaric aciduria (1); D-2-hydroxyglutaric aciduria (3); combined D-2- and L-2-hydroxyglutaric aciduria (2)
